Transcription factor: ZSCAN2 (zinc finger and SCAN domain containing 2)
Species: Homo sapiens
Database: ChEA3 tissue library, circulatory
Content: genes co-expressed with the factor in samples of this tissue

Co-expressed genes (300):
FNDC11, ZNF48, TRIM65, OPRL1, PRRG2, NARF, MPST, CBX2, ZNF581, GBGT1, KANK3, TSPAN15, ETNK2, EFNA4, GRAP, EPHB2, B3GNT8, ZNF74, HOXA6, FRAT1, RBM15B, TDRD10, SDCBP2, ZSCAN16, VILL,
UBTD1, ZNF71, LYL1, FRAT2, FBXL19, ABI3, NOA1, BORCS6, CASTOR2, FAM171A2, SHROOM2, ICAM2, ZNF775, TBC1D22A, TRIM68, HTRA2, STK25, SLC45A3, CCNJL, BBC3, CRIP2, SIPA1, RGL2, MAP4K2, HOXB7,
CREB3L4, NANOS3, BCAR1, ZNF79, BCR, TLE1, MAP3K3, CACNB3, GFOD2, CDC42EP5, BOK, ZNF524, AK1, TLE2, MAPK12, MDFI, SHC2, GOLGA2P10, TIGD5, ROM1, FAAP100, WSCD1, MYL6B, PIAS4, MEX3D,
MUS81, NINL, ZFYVE19, SCARF1, HYI, DEAF1, ZKSCAN4, ACVRL1, CCDC188, RHPN1, TOP3B, LIMD2, RGS19, EPHB4, GALK1, ANKRD13B, DIPK2B, ZNF205, GPR162, CDH5, APBB1, TMEM25, VPS37D, TAMALIN, ZFTA,
CTA-963H5.5, CADM4, FAM43A, MARCHF2, C17orf67, SH2D3C, TECPR1, ARVCF, ATXN7L3, RFXANK, CRACD, MYLK2, SEMA6B, ZBTB17, ZNF282, PLEKHO1, DDAH2, CERK, PLD2, PPP1R26, SMARCD2, ARSL, RFLNA, CABLES1, HIP1R,
MMS19, RASIP1, STX10, SIGIRR, DIPK1B, SPSB3, SH3RF3, B9D2, PPM1F, EFNA3, NISCH, TMEM102, NUDT14, HOXA11, HYAL2, SH3TC1, RP11-162P23.2, PPP1R35, TCF3, PRKAR1B, HID1, TACSTD2, PLEKHG5, CERS1, FOXK2,
TMUB2, HPCAL1, PHOSPHO1, CAPN10, MFNG, TAOK2, CTB-50L17.10, ZBED1, TXNRD2, HS1BP3, TRAF7, PAOX, TEAD2, PWWP2B, B3GALT4, TRPV4, NYAP1, PLPP4, CARD11, GUCD1, DBN1, EPOR, PPOX, ZNF576, THEM6,
CDH24, DAPK3, ZSWIM3, NECAP2, CDC34, C14orf93, OXLD1, CACFD1, ZC3H10, PARVB, FBLIM1, OSBPL7, HOXD3, JUP, POLL, DDB2, SMURF2P1, CDK9, PLCG1, HEXIM2, PPP1R37, YJU2B, NADK, TRIM47, ZNF768,
RP11-178C3.8, ZNF358, MTA1, SGSM2, MAP3K11, FBXW9, PURG, C20orf204, HSPA12B, PLEKHG4, GPX1, RPL19, TCEA2, ARAP3, HOXB8, SLC4A11, FES, GALE, USF1, VPS72, SSBP4, AGAP3, OGFOD2, MCRIP1, NHLRC4,
SCRN2, ADAM15, EGLN2, ME3, EHD4, TBC1D16, KLC4, CYTH2, CASTOR1, RALGDS, CARD10, PLCB3, SYCE1L, CTD-3138B18.4, HOXB6, NAT8B, EPOP, RP11-322E11.6, CLEC4GP1, TNIP2, MMP11, GRID2IP, CPSF1, INO80B, RABEP2,
TMEM255B, TMEM121, UNC45A, MOB2, INPP5K, ZBTB42, EEF2, FDXR, THAP11, GPAA1P2, FHOD1, RGS3, KLHDC9, MAPK11, TST, CLMB, HOXB4, GPAA1P1, ZNF496, FAM53C, CHMP6, LRRC20, SPINDOC, PPP4C, ZNF653,
RAB3D, MMRN2, MYCL, FAM89B, SGSM3, HSD11B1L, INKA1, NRG3, TMEM91, CTNNBIP1, RAC3, PGS1, RP11-864I4.1, TIPE1, MVB12A, PLXND1, TCF15, RNASEH2C, PKIG, FSD1, LRRC75B, SLC12A9, KDM8, FADS3, DNAJC4
